metanephric mesenchyme morphogenesis (GO:0072133)
Rattus norvegicus, miEAA, GO Annotations indirect mature

microRNAs (3):
- rno-miR-146a-5p
- rno-miR-29a-3p
- rno-miR-30b-5p
